Organism: Homo sapiens
Source: DisGeNET, all sources
Class: Congenital Abnormality

Score 0.1 to 0.3 (11):
- GLI2 (GLI family zinc finger 2)
- CDH1 (cadherin 1)
- CTNND1 (catenin delta 1)
- IRF6 (interferon regulatory factor 6)
- MT-ATP6 (mitochondrially encoded ATP synthase 6)
- PTCH1 (patched 1)
- NECTIN1 (nectin cell adhesion molecule 1)
- ARHGAP29 (Rho GTPase activating protein 29)
- YAP1 (Yes1 associated transcriptional regulator)
- TMCO1 (transmembrane and coiled-coil domains 1)
- CHD7 (chromodomain helicase DNA binding protein 7)

Score below 0.1, mostly text-mined (7):
BAD, SNAI1, WNT1, TACC3, PHF8, RAX, FGFRL1

Disease: Cleft palate and bilateral cleft lip
UMLS: C1398522
